Organism: Xenopus laevis
Source: Alliance of Genome Resources disease annotations
Evidence codes: IEA electronic annotation

Associated genes (2):
- ca2.S (carbonic anhydrase 2 S homeolog): implicated via orthology, IEA based on CA2 (Hsa)
- ca2.L (carbonic anhydrase 2 L homeolog): implicated via orthology, IEA based on CA2 (Hsa)

Disease: autoimmune pancreatitis
An autoimmune disease of endocrine system that is located in the pancreas.
Identifier: DOID:0040091
Synonyms: Idiopathic Duct-centric Pancreatitis; IgG4-related Pancreatitis
Parent terms: is a chronic pancreatitis; is a autoimmune disease of endocrine system
